negative regulation of DNA damage response, signal transduction by p53 class mediator
Drosophila melanogaster, Gene Ontology annotations

Any process that stops, prevents, or reduces the frequency, rate or extent of the cascade of processes induced by the cell cycle regulator phosphoprotein p53, or an equivalent protein, in response to the detection of DNA damage.

Identifier: GO:0043518
Synonyms: down regulation of DNA damage response, signal transduction by p53 class mediator; down-regulation of DNA damage response, signal transduction by p53 class mediator; downregulation of DNA damage response, signal transduction by p53 class mediator; negative regulation of p53 induced by DNA damage response
Parent terms: is a regulation of DNA damage response, signal transduction by p53 class mediator; is a negative regulation of signal transduction by p53 class mediator
Regulates: negatively regulates DNA damage response, signal transduction by p53 class mediator
Aspect: biological process
Evidence codes: IMP mutant phenotype

Genes annotated directly (1):
- Ubc6 (Ubiquitin conjugating enzyme 6): involved in, IMP PMID:21205821
